Organism: Mus musculus
Source: Alliance of Genome Resources curated wild-type expression
Aspect: anatomical structure

Genes expressed here (8):
- Acp2 (acid phosphatase 2, lysosomal): (TS28, immunohistochemistry) PMID:23780826
- Fgf10 (fibroblast growth factor 10): (TS28, RNA in situ) PMID:19544582
- Foxp2 (forkhead box P2): (TS28, immunohistochemistry) PMID:38251865; (TS27, immunohistochemistry) PMID:38251865
- Fgf3 (fibroblast growth factor 3): (TS27, RNA in situ) PMID:19544582; (TS28, RNA in situ) PMID:19544582
- Calb1 (calbindin 1): (TS28, immunohistochemistry) PMID:38251865
- Pcdh10 (protocadherin 10): (TS28, knock-in reporter) PMID:28542916
- Cdkn1b (cyclin dependent kinase inhibitor 1B): (TS28, immunohistochemistry) PMID:25288019
- Cntn1 (contactin 1): (TS27, immunohistochemistry) PMID:25820347

Structure: cerebellum vermis lobule IV
Identifier: EMAPA:35228
Parent terms: is a cerebellum vermis lobule
